ABCG5 (Homo sapiens): relations recorded in MSigDB transcription factor motif sets

ABCG5 has its expression controlled by GATA1; GATA3; LMO2.